Organism: Homo sapiens
Source: miEAA, Cellular miRNAome Highly expressed mature

microRNAs (6):
hsa-let-7a-5p, hsa-let-7b-5p, hsa-let-7f-5p, hsa-miR-21-5p, hsa-miR-26b-5p, hsa-miR-4298

microRNA set: Highly expressed in Hematopoietic stem cell
